Organism: Homo sapiens
Source: Enrichr library Reactome 2022
Set type: genes taking part in a curated pathway
Resource: https://reactome.org/download-data

Genes (17):
ITPA, NUDT9, GDA, NT5C, NT5C1B-RDH14, NT5C2, DNPH1, NT5E, NT5C1A, NUDT16, PPY, NUDT15, ADPRM, NUDT18, NUDT1, NUDT5, XDH

Gene set: Purine Catabolism R-HSA-74259
